# fatty acid binding

Organism: Xenopus tropicalis
Source: Gene Ontology annotations
Aspect: molecular function
Evidence codes: IBA biological aspect of ancestor; IEA electronic annotation

Binding to a fatty acid, an aliphatic monocarboxylic acids liberated from naturally occurring fats and oils by hydrolysis.

Genes annotated directly (4):
- acox1 (acyl-CoA oxidase 1, palmitoyl): enables, IEA; IBA
- acox3 (acyl-CoA oxidase 3, pristanoyl): enables, IEA; IBA
- fabp1 (fatty acid binding protein 1): enables, IEA
- fabp2 (fatty acid binding protein 2): enables, IEA

Genes annotated directly: enables, IBA (11):
acox2, acoxl, crabp1, crabp2, fabp4, fabp6, pmp2, rbp1, rbp2, rbp5, XB5907626

Further genes annotated to more specific terms (1):
- fabp3 (fatty acid binding protein 3)

Identifier: GO:0005504
Parent terms: is a lipid binding; is a monocarboxylic acid binding
Child terms with annotated genes: long-chain fatty acid binding (2)
